Toxoplasma gondii: curated Gene Ontology annotations
Source: UniProt-GOA
Evidence codes: EXP inferred from experiment; IDA direct assay; IEP expression pattern; IMP mutant phenotype; IPI physical interaction; ISS sequence or structural similarity; NAS non-traceable author statement

L-tyrosine import across plasma membrane (biological process, GO:1903808)
- ApiAT5-3 (Aromatic and large neutral amino acid transporter 5-3): involved in, IMP PMID:30742695

actin filament depolymerization (biological process, GO:0030042)
- ADF (Actin depolymerizing factor ADF): involved in, IDA PMID:9274866; involved in, IDA PMID:20042603

adhesion of symbiont to host cell (biological process, GO:0044650)
- MIC3 (EGF-like domain-containing protein): involved in, IDA PMID:11207591
- O00816 (VWFA domain-containing protein): involved in, EXP PMID:20545864; involved in, EXP PMID:16933991

amino acid transmembrane transport (biological process, GO:0003333)
- TGRH88_002090 (Apicoplast pyruvate carrier 2): involved in, IDA PMID:38865262
- TGRH88_077530 (Apicoplast pyruvate carrier 1): involved in, IDA PMID:38865262

cell adhesion molecule production (biological process, GO:0060352)
- ROM4 (Rhomboid-like protease 4): involved in, IMP PMID:20421941

effector-mediated perturbation of host innate immune response by symbiont (biological process, GO:0140404)
- MIC4 (Micronemal protein 4): involved in, IMP PMID:31226171
- MIC1 (Micronemal protein 1): involved in, IMP PMID:31226171

effector-mediated suppression of host innate immune response (biological process, GO:0140403)
- MIC4: involved in, IDA PMID:33912181
- MIC1: involved in, IDA PMID:33912181

intracellular amino acid homeostasis (biological process, GO:0080144)
- ApiAT5-3: involved in, IMP PMID:30742695

negative regulation of actin filament polymerization (biological process, GO:0030837)
- ADF: involved in, IDA PMID:20042603

positive regulation of cell motility (biological process, GO:2000147)
- PKG (cGMP-dependent protein kinase): involved in, IMP PMID:31235476

protein autophosphorylation (biological process, GO:0046777)
- PKA2 (cAMP-dependent protein kinase catalytic subunit isoform 2): involved in, IDA PMID:21799871

protein autoprocessing (biological process, GO:0016540)
- ASP3 (Aspartic protease 3): involved in, IDA PMID:28898199

protein phosphorylation (biological process, GO:0006468)
- PKG: involved in, IDA PMID:11897122; involved in, IDA PMID:12455981
- PKA2: involved in, IDA PMID:21799871

protein processing (biological process, GO:0016485)
- ASP3: involved in, IDA PMID:28898199

pyruvate transmembrane transport (biological process, GO:1901475)
- TGRH88_002090: involved in, IDA PMID:38865262
- TGRH88_077530: involved in, IDA PMID:38865262

regulated exocytosis (biological process, GO:0045055)
- TGRH88_049110 (Ferlin 1): involved in, IMP PMID:39294204
- TGRH88_069870 (Ferlin 2): involved in, IMP PMID:30279285

symbiont entry into host (biological process, GO:0044409)
- ROP4 (Rhoptry protein 4): involved in, IEP PMID:15470260

symbiont entry into host cell (biological process, GO:0046718)
- O00816: involved in, EXP PMID:16933991

symbiont-mediated generation of symbiont replication vacuole (biological process, GO:0141213)
- GRA7 (Dense granule protein 7): involved in, EXP PMID:16630815

symbiont-mediated perturbation of host receptor-mediated signal transduction (biological process, GO:0075109)
- MIC4: involved in, IMP PMID:31226171
- MIC1: involved in, IMP PMID:31226171

symbiont-mediated suppression of host autophagy (biological process, GO:0140321)
- MIC3: involved in, EXP PMID:24367261

symbiont-mediated suppression of host interferon-mediated signaling pathway (biological process, GO:0140886)
- gra12 (Dense granule protein 12): involved in, EXP PMID:31266861

symbiont-mediated suppression of host pro-inflammatory cytokine signaling (biological process, GO:0141173)
- ROP16 (non-specific serine/threonine protein kinase): involved in, EXP PMID:17183270

vesicle fusion to plasma membrane (biological process, GO:0099500)
- TGRH88_049110: involved in, IMP PMID:39294204

ATP hydrolysis activity (molecular function, GO:0016887)
- ACT1 (Actin): enables, ISS

DNA binding (molecular function, GO:0003677)
- Q8MWS6 (DNA repair enzyme): enables, EXP PMID:16605254

GTPase activity (molecular function, GO:0003924)
- P10873 (Tubulin alpha chain): enables, ISS

L-tyrosine transmembrane transporter activity (molecular function, GO:0005302)
- ApiAT5-3: enables, IMP PMID:30742695

RNA binding (molecular function, GO:0003723)
- Q8MWS6: enables, IMP PMID:16605254

Toll-like receptor 2 binding (molecular function, GO:0035663)
- MIC4: enables, IPI with UniProtKB:Q9QUN7 PMID:31226171
- MIC1: enables, IPI with UniProtKB:Q9QUN7 PMID:31226171

Toll-like receptor 4 binding (molecular function, GO:0035662)
- MIC4: enables, IPI with UniProtKB:Q9QUK6 PMID:31226171
- MIC1: enables, IPI with UniProtKB:Q9QUK6 PMID:31226171

actin filament severing activity (molecular function, GO:0003789)
- ADF: enables, IDA PMID:9274866; enables, IDA PMID:20042603

actin monomer binding (molecular function, GO:0003785)
- ADF: enables, IPI with UniProtKB:P53476 (has input UniProtKB:P53476) PMID:20042603; enables, IPI with UniProtKB:P53476 (has input UniProtKB:P53476) PMID:9274866

adenosine kinase activity (molecular function, GO:0004001)
- AK (Adenosine kinase): enables, ISS

aspartic-type endopeptidase activity (molecular function, GO:0004190)
- ASP3: enables, IDA PMID:28898199

cGMP binding (molecular function, GO:0030553)
- PKG: enables, IDA PMID:11897122

cGMP-dependent protein kinase activity (molecular function, GO:0004692)
- PKG: enables, IDA PMID:11897122; enables, IDA PMID:12455981

carbohydrate binding (molecular function, GO:0030246)
- MIC4: enables, IDA PMID:11053441

deoxyribose-phosphate aldolase activity (molecular function, GO:0004139)
- DPA (Divergent deoxyribose-phosphate aldolase-like protein): NOT enables, IDA PMID:25284756

enzyme activator activity (molecular function, GO:0008047)
- DPA: enables, IDA (has input UniProtKB:O15902) PMID:20433874

fructokinase activity (molecular function, GO:0008865)
- HXK (Hexokinase): enables, ISS

galactose binding (molecular function, GO:0005534)
- MIC4: enables, IDA PMID:22399295; enables, IDA PMID:31226171; enables, IMP PMID:31226171

glucokinase activity (molecular function, GO:0004340)
- HXK: enables, ISS

hexokinase activity (molecular function, GO:0004396)
- HXK: enables, ISS

host cell surface binding (molecular function, GO:0046812)
- MIC3: enables, IDA PMID:11207591
- MIC4: enables, IDA PMID:11053441; enables, IDA PMID:11447133
- MIC1: enables, IDA PMID:22399295

kinase activity (molecular function, GO:0016301)
- ROP4: NOT enables, NAS PMID:15470260

mannokinase activity (molecular function, GO:0019158)
- HXK: enables, ISS

molecular adaptor activity (molecular function, GO:0060090)
- Q8MWS6: enables, EXP PMID:16605254

protein binding (molecular function, GO:0005515)
- TGRH88_002090: enables, IPI with UniProtKB:A0A7J6K629 PMID:38865262
- ACT1: enables, IPI with UniProtKB:O15902 PMID:20042603; enables, IPI with UniProtKB:O15902 PMID:9274866
- ADF: enables, IPI with UniProtKB:A0A7J6KBZ0 PMID:20433874
- MIC6 (Micronemal protein 6): enables, IPI with UniProtKB:O00834 PMID:18818666
- toxofilin (Toxofilin domain-containing protein): enables, IPI with UniProtKB:P68135 PMID:17911258
- MIC4: enables, IPI with UniProtKB:O00834 PMID:22399295
- DPA: enables, IPI with UniProtKB:O15902 (has input UniProtKB:O15902) PMID:20433874
- ROP18 (Protein kinase domain-containing protein): enables, IPI with UniProtKB:Q9QZ85 PMID:21203588
- TGRH88_077530: enables, IPI with UniProtKB:A0A7J6KE60 PMID:38865262
- MAF1b1 (Mitochondrial association factor 1 form b1): enables, IPI with UniProtKB:Q6GYQ0-1 PMID:38141762
- MIC1: enables, IPI with UniProtKB:Q9XYH7 PMID:18818666; enables, IPI with UniProtKB:Q9XZH7 PMID:22399295

protein kinase activity (molecular function, GO:0004672)
- PKA2: enables, IDA PMID:21799871

protein sequestering activity (molecular function, GO:0140311)
- ADF: enables, IPI with UniProtKB:P53476 (part of negative regulation of actin filament polymerization) PMID:20042603

protein serine kinase activity (molecular function, GO:0106310)
- PKG: enables, EXP PMID:11897122; enables, EXP PMID:12455981
- ROP34 (Serine/threonine-protein kinase WNG2): enables, ISS
- ROP35 (Serine/threonine-protein kinase WNG1): enables, EXP PMID:30850550

sialic acid binding (molecular function, GO:0033691)
- MIC1: enables, IDA PMID:22399295; enables, IDA PMID:31226171; enables, IMP PMID:31226171

uracil phosphoribosyltransferase activity (molecular function, GO:0004845)
- uprt (Uracil phosphoribosyltransferase): enables, EXP PMID:9247925; enables, EXP PMID:11773618

Golgi membrane (cellular component, GO:0000139)
- ASP5 (Aspartic protease 5): located in, EXP PMID:26473595; located in, EXP PMID:26576949
- Q9U4N3 (Coatomer subunit beta): located in, EXP PMID:10413671

apical plasma membrane (cellular component, GO:0016324)
- PKG: located in, IDA PMID:31235476

apicoplast (cellular component, GO:0020011)
- B1B1P9 (pyruvate kinase): part of, IDA PMID:18326043

apicoplast membrane (cellular component, GO:0160211)
- TGRH88_002090: located in, IDA PMID:38865262
- TGRH88_077530: located in, IDA PMID:38865262

cyst wall (cellular component, GO:0097570)
- BPK1 (Bradyzoite pseudokinase 1): located in, IDA PMID:22021236

cytoplasm (cellular component, GO:0005737)
- ADF: located in, IDA PMID:9274866
- PKG: located in, EXP PMID:28465425; located in, EXP PMID:31235476; located in, EXP PMID:11897122
- DPA: located in, IDA PMID:20433874
- Q9U4N3: located in, EXP PMID:10413671

cytoplasmic vesicle membrane (cellular component, GO:0030659)
- MAF1b1: located in, IDA PMID:24781109

endomembrane system (cellular component, GO:0012505)
- ASP3: located in, EXP PMID:28898199

endosome membrane (cellular component, GO:0010008)
- TGRH88_049110: located in, IDA PMID:39294204

extracellular region (cellular component, GO:0005576)
- MIC3: located in, IDA PMID:11207591
- MIC4: located in, IDA PMID:11053441
- ROP34: located in, EXP PMID:30850550
- ROP4: located in, EXP PMID:15470260
- ROP35: located in, EXP PMID:30850550
- BPK1: located in, IDA PMID:22021236; located in, EXP PMID:23291621

host cell endosome (cellular component, GO:0044174)
- MIC4: located in, IDA PMID:33912181
- MIC1: located in, IDA PMID:33912181

inner membrane pellicle complex (cellular component, GO:0070258)
- TGRH88_069870: located in, IDA PMID:30279285

membrane (cellular component, GO:0016020)
- ASP1 (Aspartic protease 1): located in, EXP PMID:17547703
- PKG: located in, EXP PMID:31235476

microneme (cellular component, GO:0020009)
- MIC6: located in, IDA PMID:11157983
- MIC4: located in, IDA PMID:11053441; located in, IDA PMID:11157983; located in, IDA PMID:11447133
- MIC1: located in, IDA PMID:11157983

mitochondrial inner membrane (cellular component, GO:0005743)
- MT-CYB (Cytochrome b): located in, ISS

mitochondrion (cellular component, GO:0005739)
- B1B1P9: part of, IDA PMID:18326043

peroxisomal matrix (cellular component, GO:0005782)
- Q9XZD5 (Peroxisomal catalase): located in, ISS

plasma membrane (cellular component, GO:0005886)
- PKG: located in, EXP PMID:28465425; located in, EXP PMID:11834729; located in, IDA PMID:11897122
- ApiAT5-3: located in, IDA PMID:30742695

rhoptry (cellular component, GO:0020008)
- TGRH88_069870: located in, IDA PMID:30279285
- ROP4: located in, IDA PMID:15470260

symbiont-containing vacuole membrane (cellular component, GO:0020005)
- MAF1b0 (Mitochondrial association factor 1 form b0): located in, ISS
- MAF1b1: located in, IDA PMID:24781109; located in, EXP PMID:26920761; located in, EXP PMID:28567444
- MAF1a1 (Mitochondrial association factor 1 form a1): located in, EXP PMID:26920761
- ROP4: located in, IDA PMID:15470260

trans-Golgi network membrane (cellular component, GO:0032588)
- TGRH88_049110: located in, IMP PMID:39294204

vacuole (cellular component, GO:0005773)
- ASP1: located in, EXP PMID:21616070; located in, EXP PMID:32051238; located in, EXP PMID:17547703
